# membrane fusion

Organism: Drosophila melanogaster
Source: Gene Ontology annotations
Aspect: biological process
Evidence codes: IBA biological aspect of ancestor; IDA direct assay; IEA electronic annotation; IMP mutant phenotype; ISS sequence or structural similarity

The membrane organization process that joins two lipid bilayers to form a single membrane.

Genes annotated directly (6):
- Syx1A (Syntaxin 1A): involved in, IMP PMID:37992718; IEA
- p115 (p115): involved in, IBA
- Syx4 (Syntaxin 4): involved in, ISS
- Snap24 (Synaptosomal-associated protein 24kDa): involved in, ISS
- Syt1 (Synaptotagmin 1): involved in, IMP PMID:37992718
- atl (atlastin): involved in, IDA PMID:19633650; IDA PMID:21368113; IDA PMID:23684613; IDA PMID:36129776

Genes annotated directly: involved in, IEA (6):
- Syx16 (Syntaxin 16)
- Syx18 (Syntaxin 18)
- Opa1 (Optic atrophy 1)
- Syx5 (Syntaxin 5)
- Use1 (Unconventional SNARE in the ER 1)
- Vti1b (Vesicle transport through interaction with t-SNAREs 1b)

Further genes annotated to more specific terms (52):
alphaSnap Arl8 Atg16 Atg5 aus Bet1 Blos1 Blos2 car CDase comt dor Epg5 Gos28 Hsp83 lt Membrin nSyb Plekhm1 Rab11 Rab2 Rab5 Rab7 Rbsn-5 Sec20
Sec22 Snap25 Snap29 Snapin Snx6 Stip1 Svip Syb Syt4 Syt7 Syx13 Syx17 Syx6 Syx7 Syx8 TER94 Tusp Vamp7 Vps11 Vps16A Vps16B Vps39 Vps45 Vps8 Vti1a
Yip1d1 Ykt6

Identifier: GO:0061025
Synonyms: cellular membrane fusion
Parent terms: is a membrane organization
Child terms with annotated genes: organelle membrane fusion (59)
